# AURKA (aurora kinase A)

Organism: Homo sapiens
Source: KEA3, mentha library
Content: binding partners from mentha

Interacting proteins (342):
RANBP3, APP, FEZ1, GMNN, NFXL1, HSP90AB1, PLEKHA7, HEMGN, FANCA, RIC3, RPLP2, SEC61G, ESS2, RPL12, UBC, MAPRE3, LEF1, YY1, SRP9, STX17, PSMC3IP, FAM131B, NFKBIA, ATAD3B, CTNNB1,
IK, MYCN, ATRX, JUN, ARFGAP1, IGF2BP1, ANGPTL4, PCMT1, TBX10, KIF2C, HSPA2, DHX9, SCGB3A1, HSPD1, MRPL28, CYLC2, CTCFL, KIRREL2, ARPC2, FBXO30, PTPRD, PPP6C, SRPK2, LRPPRC, BIRC5,
HMMR, HSPA1A, CEP131, HDAC2, BLID, LARP1, TUBB, BTK, SKP1, AATF, TCEAL4, ATG2A, PPP3R2, PLA2G10, IARS1, SIN3B, MAP2K1, ZFHX3, MTMR3, DKK3, TCERG1, TACC3, MTA3, TPX2, RPL38,
PAX4, NUF2, POU4F3, ITPKC, BRCA1, TGFB1, MAPKAPK3, RPS4X, RPS27, KLF4, TUBG1, VHL, NME1, PPP1CC, PPP2CB, BARD1, EGFR, MAPK6, KLHL18, NANS, PSMA5, HNRNPK, CDKN2A, HSP90AA1, USP47,
RPS11, EEF2, FOXF1, RPS5, GADD45A, WDR62, RPS10, CSNK2A1, CALCOCO1, PPP1CB, CORO2A, ZNRD2, CDH13, MBD3, PSMA6, SWT1, TSTD2, UBE2L3, WIF1, SUPT20H, LIMD1, TUBB4B, HNRNPA2B1, DLGAP5, DICER1,
S100A14, NIN, PTTG1, THRSP, FABP5, TNRC6C, SSRP1, MAPRE2, AMER1, ARPC1B, FTH1, UBE2N, MAPRE1, TAF9, HSPA8, ENTR1, TTC4, GTF3C2, PRKN, HNRNPU, OSBPL3, ANP32B, NCOR2, MRPS22, PRKCSH,
PDCD6, MTMR7, HDAC6, NUCLEOLIN, CDK8, PSMB7, PSMA1, RPIA, TLK1, KLRG2, EZR, MRPL16, LIG1, RPS6, TBC1D2, SH3GL1, IRS4, REL, NFKB1, UBTF, PPP6R3, LYZ, PUM2, PPP6R2, BEX2,
AUNIP, PEAK1, XPA, TFAP2B, CDC20, MECR, RPL30, REST, RPLP0, CALU, OSBPL6, SRPK1, MYCL, EPSTI1, USP2, FUS, PASK, PPP1CA, HNRNPA1, PLK3, ILF2, GSK3B, CNTROB, MED16, H3-4,
FOXP1, PTPN23, RPL22, LARP7, ASPM, MFAP4, EEF1A1, DCAF7, TLK2, HARS2, USP21, YBX1, TUBA1C, UQCC2, CNOT9, MDM2, SETD2, RAPGEF6, TARBP2, SNX18, SCYL1, BAAT, KLK5, CELA2B, CEP55,
ZNF189, SREBF2, OTUB1, FTL, NAT2, GTF3C4, CTPS1, RAB10, SOX18, USP9X, KIF16B, RPL23, SNW1, ELOF1, MRPL24, IGFBP3, MTMR4, PSRC1, FBXW7, ZSWIM8, UBE2I, ZKSCAN2, TFAP2A, AKT1, SFRP4,
ASCC1, DAB2, HNRNPF, STAT2, PRRC2C, RPS3A, SYNRG, IFI16, IKBKB, CUL3, CHFR, UBB, EPRS1, DDB1, RPS14, CHMP5, MATR3, WAPL, CNOT2, ILF3, FBN2, PTPN5, IGF2BP3, LYPD3, HSPA9,
DDX5, TACC1, CKAP5, KHDRBS2, CBX3, BTRC, NDC80, FBP2, EEF1A2, RPS19, PSMB5, PML, EPS15L1, OTUD7B, CNOT12, GAPVD1, PAK5, MYT1, BCL2L1, RPS3, WDR35, SOD2, LATS2, TARS1, AURKAIP1,
ZMYM1, SMC2, EPS15, CSN2, MED26, MYT1L, PLK1, SIRT7, SEC61B, SNX9, AURKB, ERRFI1, HEATR5B, TP53, CDC37, PDLIM2, RPL11, SOX30, RASA1, BCL2L11, CEP128, CTNND1, ZNF510, TRRAP, TP73,
CNOT7, RPL27, INCENP, MRPS35, NPM1, CNOT8, CHUK, IKBKG, AURKA, RPS16, TCEAL2, COPRS, TRIM28, RASSF1, HSPA5, CEP192, SORL1
